Gene list: GOBP_REGULATION_OF_MYELOID_CELL_APOPTOTIC_PROCESS
Species: Homo sapiens
Database: MSigDB 2026.2.Hs, GO biological process
Description: regulation of myeloid cell apoptotic process
Exact source: GO:0033032

Members (21):
ANXA1, NOD2, APOH, ADAM17, GHSR, PIK3CD, MIF, PIK3CB, IRF7, SELENOS, SIRT1, HCAR2, ADIPOQ, CCR5, CDKN2A, CCL5, MAEA, EPO, MIRLET7B, MEF2C, FCAR
